Organism: Homo sapiens
Source: Enrichr
Each entry lists genes annotated to a Gene Ontology biological process.

Regulation of Protein Maturation (GO:1903317): AKT1, CLN3, PRSS37, RNF139, TFR2
Regulation of Protein Monoubiquitination (GO:1902525): BIRC2, FANCM, PDCD6, PEF1, UBB
Regulation of Protein Polyubiquitination (GO:1902914): FOXF2, HAMP, MARCHF7, SASH1, SPSB4, STK33, TCF25, TTC36
Locomotor Rhythm (GO:0045475): CIART, EGR1, ID2, MTA1, NCOR1, PLN, PTEN, USP2
Positive Regulation of Fever Generation (GO:0031622): IL1B, PTGER3, PTGS2, TNF, TNFRSF11A, TNFSF11
Regulation of Receptor Catabolic Process (GO:2000644): DTX3L, HAMP, ITCH, LAPTM5, MTMR2, PTPN1
Regulation of Relaxation of Cardiac Muscle (GO:1901897): AKAP6, CAMK2D, CHGA, HRC, PDE4B, PDE4D, PLN
Regulation of Relaxation of Muscle (GO:1901077): AKAP6, CAMK2D, DCANP1, NEUROG1, PLN, SLN, SRI, TIFAB
Regulation of Renal Sodium Excretion (GO:0035813): AGT, AGTR1, CORIN, NPPB, NPR1, SPX
Regulation of Renal System Process (GO:0098801): AGT, AGTR1, CORIN, EMP2, PTPRO
Regulation of Respiratory Burst Involved in Inflammatory Response (GO:0060264): GRN, INS, LBP, RPS19, S100A9, SLAMF8
Regulation of Respiratory Gaseous Exchange (GO:0043576): GRP, GRPR, MTG1, MTG2, NMB, NMBR, PASK
Regulation of Respiratory Gaseous Exchange by Nervous System Process (GO:0002087): ATP1A2, NLGN2, NLGN3, PHOX2B, TSHZ3
Regulation of Respiratory System Process (GO:0044065): ATP1A2, MTG1, MTG2, NLGN2, NLGN3, PHOX2B, TSHZ3
Regulation of Resting Membrane Potential (GO:0060075): ATP1A3, KCNJ2, KCNK1, KCNK13, KCNK5, KCNK9, NALCN, TREM2
Response to Increased Oxygen Levels (GO:0036296): ATP6AP1, ATP6V0A2, ATP6V0D1, ATP6V1A, ATP6V1G1, VMA12, VMA22
Regulation of Ribonucleoprotein Complex Localization (GO:2000197): AKAP8L, ALKBH5, HHEX, IWS1, NSUN2, SETD2, TPR, WNK1
Regulation of Ribosome Biogenesis (GO:0090069): AFG2A, AFG2B, AIRIM, CINP, MALSU1, METTL18, USP16, ZNF574
TRAMP-dependent tRNA Surveillance Pathway (GO:0071038): EXOSC10, EXOSC2, EXOSC3, EXOSC7, EXOSC8, EXOSC9, ZCCHC7
Alkanesulfonate Metabolic Process (GO:0019694): BAAT, GHR, PTER, STAT5A, STAT5B
Regulation of Enamel Mineralization (GO:0070173): AMTN, CFTR, ENAM, MMP20, ODAPH, SLC4A2
Regulation of Sarcomere Organization (GO:0060297): AKAP13, BMP10, CAV3, EDN1, MYLK3, PROX1
Regulation of Skeletal Muscle Acetylcholine-Gated Channel Clustering (GO:1904393): DAG1, FZD9, LAMA1, LAMB1, LAMC1, LARGE1, MESD
Regulation of Skeletal Muscle Contraction by Calcium Ion Signaling (GO:0014722): CASQ1, DMD, DMPK, FKBP1A, GSTM2
Reg of Skeletal Muscle Contraction by Regulation of Release of Sequestered Calcium Ion (GO:0014809): CASQ1, DMD, FKBP1A, GSTM2, GSTO1
Regulation of Skeletal Muscle Fiber Development (GO:0048742): FBXO22, HDAC9, LMOD3, MYF5, MYF6, MYOD1, MYOG, NACA
Regulation of Skeletal Muscle Satellite Cell Proliferation (GO:0014842): AKIRIN1, ANGPT1, CFLAR, EPHB1, FGF2, MSTN, MYOG, PPARD
Regulation of Skeletal Muscle Tissue Regeneration (GO:0043416): ABHD17A, CD36, IGF1, MAPK1, MYOZ1, SPAAR
Cellular Response to Reactive Nitrogen Species (GO:1902170): AQP1, CDK2, DPEP1, FOXO1, GUCY1B1, KCNC2, MMP3, MTR
Regulation of Stress Granule Assembly (GO:0062028): CAPRIN1, G3BP1, G3BP2, IGF2BP1, STYXL1, UBAP2L, USP10
Regulation of Post-Translational Protein Modification (GO:1901873): ABCA2, CRTAP, EGR1, GOLGA2, P3H1, PPIB
Regulation of Striated Muscle Tissue Development (GO:0016202): BMP4, MEGF10, MRTFB, MTPN, SIRT2, SOX15, TGFB1
Regulation of Superoxide Metabolic Process (GO:0090322): BMP7, BST1, DHFR, FBLN5, GCH1, SHC1, SYK
Regulation of Synapse Structural Plasticity (GO:0051823): CAMK1, CAMK2B, CTNNA2, FRMPD4, SHANK3
Regulation of Synaptic Assembly at Neuromuscular Junction (GO:0008582): AGRN, LIN7A, LIN7B, LIN7C, MUSK, MYCBP2, PDZD11
Regulation of Synaptic Vesicle Endocytosis (GO:1900242): ABCA13, LRRK2, NLGN1, ROCK1, TOR1A
Regulation of Synaptic Vesicle Fusion to Presynaptic Active Zone Membrane (GO:0031630): CPLX1, CPLX2, CPLX3, CPLX4, RAB3A, STXBP1
Regulation of Synaptic Vesicle Membrane Organization (GO:1901632): CPLX1, CPLX2, CPLX3, CPLX4, RAB3A, STXBP1
Regulation of Synaptic Vesicle Priming (GO:0010807): NAPA, NAPB, OSBPL2, STX1B, STXBP1, UNC13B
Regulation of Synaptic Vesicle Recycling (GO:1903421): CDK5, GRIPAP1, LRRK2, PLAA, ROCK1, SNCA

Collection: GO Biological Process 2026
